Organism: Drosophila melanogaster
Source: singleCellBase
Tissue: Eye

Markers, PMID 32431014 (10):
CG34331, CG42807, Glt, Had2, CG4250, CG14629, Prip, CG8501, He, Idgf6

Cell type: Hemocytes, Eye
Papers: Identification of genomic enhancers through spatial integration of single-cell transcriptomics and epigenomics
